# cellular response to histamine

Organism: Gallus gallus
Source: Gene Ontology annotations
Aspect: biological process
Evidence codes: IEA electronic annotation; ISS sequence or structural similarity

Any process that results in a change in state or activity of a cell (in terms of movement, secretion, enzyme production, gene expression, etc.) as a result of a histamine stimulus. Histamine, the biogenic amine 2-(1H-imidazol-4-yl)ethanamine, is involved in local immune responses as well as regulating physiological function in the gut and acting as a neurotransmitter.

Genes annotated directly (3):
- GABRB3 (gamma-aminobutyric acid type A receptor beta3 subunit): involved in, IEA
- GABRG2 (gamma-aminobutyric acid type A receptor gamma2 subunit): involved in, ISS; IEA
- HRH1 (histamine receptor H1): involved in, IEA

Identifier: GO:0071420
Synonyms: cellular response to histamine stimulus
Parent terms: is a response to histamine; is a cellular response to nitrogen compound
